Organism: Mus musculus
Source: ChIP-Atlas target genes
Method: ChIP-seq peaks within 1 kb of the transcription start site, averaged over public experiments; at most 1,000 genes are listed

Genes ranked by mean peak score (1000):
Mapkapk5, Zfp335, Sspn, Rbbp5, Ncln, Rps27a, Clhc1, Ankle2, Dcaf1, Mrpl11, Slc35b1, Ndc1, Nme6, Skp1, Rexo1, Gbp7, Rdm1, Bmal1, Psmd12, Polr3f, Dzank1, Supv3l1, Vars1, D17H6S56E-5, Alyref2,
Caprin1, Wrnip1, Tbck, Aimp1, Rhobtb1, Cdkn1a, Tchhl1, Pes1, Eapp, Mgst1, Slc38a7, Rabl2, Eef2, Vti1b, Arsg, Suclg1, Ipo13, Gtf3c6, Spen, Dnaaf10, Pno1, Tex14, Iscu, Acy1, Ap5s1,
Hal, Garin5a, Emc10, Polg, Psmd1, Rffl, Ahcyl1, Sult2a8, Tsn, Slc6a12, Adcy10, Eif2s3x, Gtf3c4, Ddx31, Rps12, Arpin, Gorab, Gys2, Zfp661, Tmcc3, Mrps5, Nat2, Hspa9, Asmt, Rab5if,
Ankrd6, Frat1, Cactin, Gramd1b, Lpp, Cacul1, Oasl1, Pla2g12a, N4bp2, Sart3, Spns2, Pdp2, Trabd2b, Pin4, Tpt1, H2-Q8, H2-Q6, H2-Q9, H2-Q7, Cln8, Cbs, Mims1, Rnmt, Ly6g2, Ces2e,
Ndufs7, Dync1li2, Actr10, Cyp2a22, Suds3, Bckdha, Nup85, Coq8a, H2-K1, Skil, Alkbh7, Exosc5, Srd5a1, Nsun2, Zfand4, Pafah2, Plekhg6, Tm9sf1, Cfb, Hjurp, A730008H23Rik, Elmod2, Socs2, Slc23a1, Lyrm4,
Fars2, A630076J17Rik, Rnase10, Il18, Bco2, Lipc, Pcyt2, Polr2e, Sp2, Zfand2b, Abca6, Cenpa, Xrcc1, Repin1, Mtmr4, Rbm25, Xylb, Fcna, Rdh7, Galnt9, Mcur1, Nfe2l2, Slc1a4, Tmem171, Gosr2,
C9orf72, Fbxw5, C8g, Adk, Nr6a1, Wfdc21, Tubb2a, Fus, Nlrp1b, Phf14, Ubqln1, Sh3pxd2a, Stam2, Srebf1, Taf9, Rad17, Ak6, Pdcd6, Wdfy2, Hadhb, Hadha, Xpnpep3, St13, Psmg2, Cep76,
Cox7a2l, Zbtb43, Ilrun, Ap3m1, Pou2af2, Acox2, Ublcp1, Faah, Ndrg2, Nr1d1, Ndufa10, Cers2, Rmnd5a, Denr, Hook2, Arap1, Serpina3m, Coxfa4, Epha1, Ptk2, Dkk4, Arhgap11a, Eftud2, Dnaaf19, Vdac2,
Ddx39b, Upf2, Ube2i, Psap, Cltc, Prkag2, Irgm2, Sec24a, Mapk14, Cnn3, Hdhd3, Cyp2a12, Chic2, Ccl9, H4c3, Nfkbiz, Cd276, Atp5mg, Fas, H4f16, Rabgef1, Trib1, Bkgd, Naa35, Snrpc,
Atrnl1, H4c14, 2410002F23Rik, Kmt2a, Zyx, Rbks, Babam2, Nup205, Ppip5k2, Gin1, Crem, Phf5a, Aco2, C3, Proc, Cwc22, Kmt5b, Nfkbia, C4b, Acsl1, Ptpa, Crat, Mthfr, Clcn6, Hectd2,
Etfa, Slc25a51, Otulin, Fdxr, Golga5, Fam169b, Slc15a3, Cd302, Mtmr14, Cyp7a1, Tex12, Irgq, Stam, Gclm, Ehd1, Usf1, Dpp9, Rwdd3, Kyat3, Rab43, Cish, Kbtbd7, Cyp4a10, Gns, Kynu,
Coq10b, Timd2, Mia2, Cyp2c50, Tepsin, Ndufaf8, Rara, Tmprss6, Dlc1, Dlat, Pemt, H4c8, Cluh, Zc3h18, Selenop, Cnpy3, Arhgef7, H2-L, H2-D1, Atxn7l1, Rdh9, Lzts2, Atosa, F2, Mrap,
Ttpa, Ccnl1, Haao, Dhx8, Sardh, Sgk2, Fhip1b, Gchfr, Myo18a, Clp1, Parp3, Acaa1a, Hes6, Ifnar1, Arhgap24, Zfp719, Nme1, Anapc7, Tnfaip3, Cct4, Rpl36, Flot1, Rarres2, Clock, Ppdpf,
Spty2d1, Eif4g1, Nlrp3, Rpl26, Tmem53, H4c4, Agpat2, Tank, C2, Cycs, Pnpla3, Fgd4, Leo1, Igf2, Slc25a39, Cebpb, Ltbr, Elmo2, Cyp2c54, Bhmt, Foxp1, Abca1, Smad6, Gbp6, Zfp148,
Gpcpd1, Lrr1, Zfp729a, Trim7, Unc119, Poldip3, Smim10l1, Vnn3, Idh1, Acot12, Zfp623, Ankrd40, Rpl35a, Iqcg, Ceacam1, Hp, Cyp4a31, Pck1, Ncbp3, Akap1, Arid5a, Ist1, Mbl1, Sult2a1, Blcap,
Aqp4, Mrps7, Gga3, Nrros, Apoa2, Cd300lf, Ogt, Birc2, Irs2, Tmem140, Setx, Rab5b, Ahctf1, H4c18, Zfp36l2, Rpl10a, Asgr2, Akr1b7, Tmem87a, Rarg, Ganc, Lgals3bp, Iyd, Ptgr2, Rps3a1,
Klhl33, Tmem219, Cox20, Chmp4b, Proz, Dynlt2a2, Dynlt2a3, Gbp10, Rnf125, Ces2a, Lrp1, Rnf115, Polr3c, Gpr155, Armh1, Fam47e, Zfp112, Hsd17b14, Pros1, Nudt12, Ncoa4, Hivep1, Sult2a2, Mapk6, Kng2,
Hspe1, Hspd1, Pex2, Hgd, Exoc6, Lcat, Seh1l, Acadl, Chuk, Sec16b, Acadm, Slc29a1, Fam222a, Cyp27a1, Trak1, Tcte3, Dglucy, Tecpr2, Cinp, Furin, Hnrnpf, Txnl4b, Dhx38, Eif2s1, Atp6v1d,
Entpd8, Osgin1, Rrp9, Med4, Bcar3, Selenoi, 1600014C10Rik, Stat1, Entpd5, Steap3, Slc22a4, Ifi27, Mocos, Dennd4b, Kng1, Gatd1, Cideb, Ifitm3, Albfm1, Abcb11, Ubxn1, Rnf149, Naa60, Mlf2, Ufm1,
Klhl24, Rtp3, Arf4, Tob2, Tbcel, Qprt, Pparg, Smg7, Rdh16, Aldh2, Srxn1, Ptpn12, Gnb2, Uroc1, Pus10, Tmem229b, Ube2j2, Cep120, Zfp292, Polr2h, St6gal1, Kmt5c, Pi4kb, Por, Soat2,
Ccny, Pglyrp2, Cenpv, Zfp874b, Calu, Vcf1, Mtnap1, Il1rn, Ten1, Acox1, Sbno2, Tcf4, Rarb, Ap1g1, Xdh, Cyp3a13, Ccl24, Smc2, Cfp, Itpripl1, Aff1, Serpine1, Klf10, Ino80, Cdk12,
Lims1, Ankrd24, Inf2, Nr1d2, Scrn2, Arih2, Htra2, Nfe2, Rchy1, Dram2, Cept1, Grb7, Irf2, D16Ertd472e, Got2, Ifi203, Ifit3b, Zfp738, Pomp, Pdk4, Uck1, Psmc6, Urad, Wdr77, Atp5pb,
Runx1, Naprt, Tfrc, Cd14, Lif, Necab1, Glyctk, Tspan4, Ormdl3, Mideas, Gdi2, Ccdc107, Pskh1, Apon, H2-Q10, Gbp2, Ccl3, Tcirg1, Leprotl1, Nmt1, Ermard, Ccser2, Zpr1, Lsg1, H4c17,
Prkag1, Gpt, Mt2, Eif4ebp1, Crls1, Clcn2, Ermardl2, Nfat5, Cyp4v3, Grtp1, Dppa3, Stx16, Retreg1, Dusp23, Cyp3a59, Sphk2, Hnf1a, Nqo2, Tgif1, Kmo, Gm20346, Myl12a, Pdap1, Bud31, Zfp768,
Utp3, Rassf5, G6pc1, N4bp2l2, Nup42, Tmem135, Mrpl44, Grcc10, Lamp1, Sbf2, Nfix, Tchp, Tti2, Kat6a, Plin2, Polr1has, Polr1h, Cldn14, Cog8, Vps28, Birc3, Stat3, Nip7, Ptp4a2, Rps29,
Pcyt1a, Nags, Gstm7, Zcwpw2, Azi2, Cnot10, Gbp3, Cipc, Clptm1l, Fbxl3, Cyrib, Slc39a13, Calhm6, Pex16, Fbxo6, Sirt6, Apob, Slco2b1, Serpina11, Uap1, Fyco1, Rbm47, Cdc14b, Rpl21, Rnasel,
Nup54, Arpc2, Slc35e3, Oxnad1, Dph3, Kxd1, Ermardl1, Pabpc1, Ifi204, Rpl27, Prkab1, Ca5a, Mal2, Dtnbp1, Bcl6, H4c9, Ces1d, Cxcl1, Rps19, Sord, Eif4ebp2, Hexim2, Hbs1l, Mrpl4, Klk1b4,
Rabep1, Bltp1, Xtbd1, Cyp2d26, Bhlhe40, Hpdl, Serpina3g, Serpina3f, Snx14, Sde2, Pik3cg, Rdh16f2, Bmp2k, Leap2, Ttc32, Opa1, H6pd, Aox1, Cox18, Prg4, Sema4g, Idh3a, Mdfic, Trap1, Trim12a,
Tmbim6, Hectd1, Sf3b3, Cog4, Usp6nl, Trim30c, Lgals3, Hsd17b13, Eepd1, Tymp, Snx29, Nostrin, Cyp2c39, Aspdh, Thumpd3, Zfp658, Ddx18, Sfi1, Slc25a42, Il11ra1, Zbtb21, Maz, Ube2f, Fah, Dclre1b,
Ap4b1, Tes, Csk, Stk38, Itpkb, A1bg, Slc49a4, Pigm, Pak1ip1, Tada1, Tmed1, Olig1, Ifit3, Hsd17b4, Sec24c, Cyth1, Amz2, Zc3h6, Acvr1, Mief1, Ephx2, Ap5z1, Pradc1, Cct7, Usp1,
Hacl1, Btd, Wdr75, Nr0b2, Fblim1, Arhgef19, Zfp819, Actr2, Slc47a1, Wdfy3, Coq10a, Zranb2, Plcg1, Uqcc6, Prr5l, Pgpep1, Hhex, 2900026A02Rik, Arhgef1, Iba57, Agmo, Pcbp2, Bri3, BC004004, Hrg,
Casp8, Mrpl2, Klc4, Atat1, D5Ertd579e, Apof, Ndst2, Eif5, Nr1i3, Slc25a25, Oxsm, Ubap1, Upb1, Myd88, Tomt, Sorbs3, Cfh, Ptcd2, Mrps27, Fga, Zbtb40, Rbm39, F9, Cdiptos, Cdipt,
Prkrip1, Tmc1, Bag6, Inhbe, Slc26a8, Srp19, Picalm, Cyp2c37, Pla2g6, Polr2a, Tmco4, Cox17, Slc39a1, Spr, Pnrc1, Akt2, Arhgap23, Lonp2, Dot1l, Znrf1, Zfp317, Myl6b, Plpp1, Rapgef6, Pipox,
Supt4a, Sucla2, Nr1h3, Wnt5b, Aldh8a1, Tlr4, Ociad2, Galm, Atg16l1, Trim47, Akap10, Echdc3, Zfp62, Il6ra, Ech1, Sec61b, Alg2, Ifitm6, Hsd17b2, Gmfb, Sema6b, Echs1, Uchl5, Ro60, Rpl5,
Ctla2b, Bdh1, Acnat2, Tcp11l2, Phf11b, Ap1m1, Nhlrc3, Hpn, Timm8a1, BC003965, Sptan1, Prune1, Polm, Dusp28, Slc15a5, Atp5mc2, Tor1aip1, Tor1aip2, Pla1a, Chrdl2, Calm3, Itih3, Fam53c, Prmt5, Mtg1,
Epn1, Dhrs7, Nr1h2, 2010003K11Rik, Nr2c1, Slc35d1, Phaf1, Tfb2m, Cnst, Atg5, Akap7, Ankrd28, Gck, Them4, Lrif1, Nbn, Farp2, Prlr, Rpl29, Mrpl45, Suox, Ugt3a2, Guf1, Phb2, Emg1,
Timm10, Hes1, Serbp1, Atf6, Taco1, Med7, H3c6, Pink1, Yipf2, Timm29, Lnpep, Antxr2, Vgll4, Sephs2, Cers6, Stx18, Proser1, Mgmt, Etfdh, 4930579G24Rik, Abcd2, Pdzk1, Cd160, Apoc2, Slc26a1,
Neurl3, Clec12a, Psmd3, Foxa2, Fgf1, Tatdn2, Icam1, Malt1, Ercc1, Nrep, Pfdn4, Zcchc7, Gpn3, Fam216a, Nat9, Fkbp1a, Dph6, Stub1, Nadk2, Rpia, Spp2, Pik3r1, Msra, Cxcl10, Baz1b,
Kbtbd2, Depdc7, Zfp113, Abr, Nuf2, Dohh, Crebzf, Cyp3a25, Upp2, Erlin2, Extl1, Zfand3, Tmem101, Polr2j, Ippk, Oga, Tiparp, Camkk2, Bcl3, Hif1an, Rps14, C030006K11Rik, Cacybp, Btg2, Lcn2,
Ciao2b, Ncor2, Trip12, Mlst8, Ado, Gckr, Cox5a, Chid1, Slc11a1, Smim14, Cdc50a, Dcxr, Gabpb1, Aass, Shmt1, Atg101, Zfand5, Zbp1, Ablim1, Gucd1, Cst3, Uros, Bccip, Flad1, Rrn3

Factor: Ncor1 (nuclear receptor co-repressor 1)
